# Leptomeningeal cell, Brain

Organism: Homo sapiens
Source: CellMarker 2.0
Tissue: Brain
Condition: normal

Marker genes (2):
- COL1A1 (collagen type I alpha 1 chain): experiment (PMID 34390642)
- LUM (lumican): experiment (PMID 34390642)

Cell Ontology: CL:0000708
Papers: Chromatin and gene-regulatory dynamics of the developing human cerebral cortex at single-cell resolution. Cell 2021 (PMID 34390642)
